KDM5B
Homo sapiens, miEAA, miRTarBase mature

microRNAs (28):
hsa-let-7i-5p, hsa-miR-1261, hsa-miR-137-3p, hsa-miR-1911-3p, hsa-miR-194-5p, hsa-miR-296-3p, hsa-miR-29a-3p, hsa-miR-29c-3p, hsa-miR-3185, hsa-miR-335-5p, hsa-miR-3681-5p, hsa-miR-376b-5p, hsa-miR-376c-5p, hsa-miR-3925-3p, hsa-miR-424-5p, hsa-miR-4796-3p, hsa-miR-495-3p, hsa-miR-515-5p, hsa-miR-519e-5p, hsa-miR-548az-5p, hsa-miR-548t-5p, hsa-miR-5688, hsa-miR-6124, hsa-miR-629-3p, hsa-miR-651-3p,
hsa-miR-6753-5p, hsa-miR-6849-5p, hsa-miR-766-3p
